GO term: dihydrofolate reductase activity
Species: Saccharomyces cerevisiae S288C
Database: Gene Ontology annotations
Description: Catalysis of the reaction: 5,6,7,8-tetrahydrofolate + NADP+ = 7,8-dihydrofolate + NADPH + H+.
Identifier: GO:0004146
Synonyms: dihydrofolate reduction
Parent terms: is a oxidoreductase activity, acting on the CH-NH group of donors, NAD or NADP as acceptor
Aspect: molecular function
Evidence codes: IBA biological aspect of ancestor; IDA direct assay; IEA electronic annotation; IMP mutant phenotype; RCA reviewed computational analysis

Genes annotated directly (1):
- DFR1 (dihydrofolate reductase): enables, IMP PMID:1427091; IMP PMID:2827121; IDA PMID:2838385; IEA; 6 more
